Relations of Homo sapiens TRAPPC8 in MSigDB transcription factor motif sets, through Pathway Commons

TRAPPC8 has its expression controlled by ARNT; HNF4A; MAF; MYC; SP1; SREBF1; YY1.